# X-linked cone-rod dystrophy 1

Organism: Danio rerio
Source: Alliance of Genome Resources disease annotations
Evidence codes: IEA electronic annotation

A cone-rod dystrophy that has material basis in mutation in an alternative terminal exon 15 of the RPGR gene on chromosome Xp11.

Associated genes (2):
- rpgrb (retinitis pigmentosa GTPase regulator b): implicated via orthology, IEA based on RPGR (Hsa), Rpgr (Mmu)
- rpgra (retinitis pigmentosa GTPase regulator a): implicated via orthology, IEA based on RPGR (Hsa), Rpgr (Mmu)

Identifier: DOID:0111008
Synonyms: COD1; CORDX1; X-linked cone dystrophy 1; X-linked cone-rod dystrophy, type 1
Parent terms: is a cone-rod dystrophy; is a X-linked monogenic disease; is a retinitis pigmentosa
